Organism: Caenorhabditis elegans
Source: TargetScan Worm 6.2
Method: predicted from conserved seed matches in 3' UTRs; 8mer sites are usually the strongest, then 7mer-m8 and 7mer-A1

Predicted targets with a conserved site (88):
arp-1, atg-2, ATPase, B0379.1, C03A3.3, C06E7.4, C06G1.1, C30G12.4, C34B2.11, C34C12.8, C53B4.3, C55A6.10, ccb-1, cfim-2, cutl-29, cyd-1, daf-16, dcar-1, dml-1, dnj-13, dpsm-1, dyci-1, eff-1, F10D7.5, F32D8.15,
F35H10.10, F42A6.5, F47G9.4, fkh-9, flh-3, gck-1, gcy-28, gei-13, glf-1, gon-2, H13N06.2, hbl-1, hexokinase, hmg-1.2, inx-1, let-75, lev-11, lin-18, lin-31, lin-42, lips-10, lron-10, mab-31, mex-3, mps-1,
mpz-1, nas-4, nhr-17, nhr-34, nhr-71, osm-11, pct-1, peroxidase, R04B3.1, R07B1.6, R10E12.2, R151.4, rap-2, rfs-1, sel-7, sftd-3, smim-14, sup-37, swan-2, syx-3, T04C9.1, T24C4.5, tlp-1, trak-1, trt-1,
ubr-1, uda-1, unc-16, unc-26, unc-70, unc-73, unc-83, unc-89, vab-1, Y37E11AM.3, Y71F9AL.10, ZC8.6, ZK121.2

microRNA family (representative): cel-miR-59
